# transmembrane transport (GO:0055085)

Organism: Drosophila melanogaster
Source: FlyEnrichr library GO Biological Process 2018
Set type: genes annotated to a Gene Ontology biological process

Genes (74):
Mrp4 VhaM9 nAChRbeta1 Shawn CG31121 Grd Prip Drip CG9664 Mdr49 CG5853 CG8916 CG32091 bw nAChRalpha7 nAChRalpha6 nAChRalpha2 CG17646 CG6927 DPCoAC nAChRalpha4 CG3164 CG7806 SecCl E23
w Eglp1 MRP shakB CG7627 CG3156 Eglp2 Ent3 CG9270 CG31793 CG4822 Eglp3 nAChRbeta3 nAChRalpha5 GluClalpha st ort NtR bib Mrp5 alka CNT2 nAChRalpha3 CG11069 nAChRalpha1
CG31792 CG11898 Eglp4 l(2)03659 Sur CG6230 CG1824 pHCl-2 CG9663 CG31689 CG17036 CG10505 Lcch3 CG14694 Rdl Atet Ent2 CG7272 HisCl1 CNT1 Ent1 nAChRbeta2 CG6574 Cftr
